Phenotype: abnormally dilated cardiac ventricle
Species: Xenopus laevis
Database: Xenbase phenotype annotations
Description: Abnormal(ly) dilated of cardiac ventricle (Temporary definition).
Identifier: XPO:0115624

Genes whose perturbation gives this phenotype (2):
- celf1.L (CUGBP Elav-like family member 1 L homeolog): morpholino injection PMID:27144987
- celf1.S (CUGBP Elav-like family member 1 S homeolog): morpholino injection PMID:27144987
